Phenotype: lannate resistant
Species: Caenorhabditis elegans
Database: WormBase phenotype annotations
Description: Animals fail to respond to the concentration of lannate that elicits a response in control animals. Alternatively, animals require increased concentration or longer exposure to this compound to elicit the response compared to control animals.
Identifier: WBPhenotype:0001296
Synonyms: methomyl resistant
Parent terms: is a acetylcholinesterase inhibitor resistant; is a chemical resistant

Genes whose perturbation gives this phenotype (3):
- cha-1 (Choline O-acetyltransferase): (allele) WBPaper00000031; (allele) WB:WBVar00143061
- unc-17 (Vesicular acetylcholine transporter unc-17): (allele) WBPaper00000031; (allele) WB:WBVar00143061
- unc-65: (allele) WB:WBVar00143138
